Organism: Drosophila melanogaster
Source: Gene Ontology annotations
Aspect: biological process
Evidence codes: IBA biological aspect of ancestor; IDA direct assay; IEA electronic annotation; IMP mutant phenotype; ISS sequence or structural similarity

Genes annotated directly (6):
- AdipoR (Adiponectin receptor): involved in, IMP PMID:23874700; ISS
- Dh31-R (Diuretic hormone 31 Receptor): involved in, IEA
- Dh44 (Diuretic hormone 44): involved in, IDA PMID:19749107
- Dh44-R1 (Diuretic hormone 44 receptor 1): involved in, IDA PMID:19749107; IEA
- Dh44-R2 (Diuretic hormone 44 receptor 2): involved in, IDA PMID:19749107
- Lkr (Leucokinin receptor): involved in, IEA

Genes annotated directly: involved in, IBA (7):
- CG15537 (uncharacterized protein)
- Eip75B (Ecdysone-induced protein 75B)
- ftz-f1 (ftz transcription factor 1)
- Lgr1 (Leucine-rich repeat-containing G protein-coupled receptor 1)
- Lgr3 (Leucine-rich repeat-containing G protein-coupled receptor 3)
- Lgr4 (Leucine-rich repeat-containing G protein-coupled receptor 4)
- rk (rickets)

Further genes annotated to more specific terms (17):
- AstC-R2 (Allatostatin C receptor 2)
- Hnf4 (Hepatocyte nuclear factor 4)
- ERR (estrogen-related receptor)
- Oatp74D (Organic anion transporting polypeptide 74D)
- usp (ultraspiracle)
- CG5515 (uncharacterized protein)
- Hydr2 (alpha/beta hydrolase2)
- Set2 (SET domain containing 2)
- dsf (dissatisfaction)
- gce (germ cell-expressed bHLH-PAS)
- AstC-R1 (Allatostatin C receptor 1)
- Nup358 (Nucleoporin 358kD)
- Chd64 (Chd64)
- Fkbp39 (FK506-binding protein 39kD)
- CG15605 (uncharacterized protein)
- TP53INP (Tumor protein p53 inducible nuclear protein)
- EcR (Ecdysone receptor)

GO term: hormone-mediated signaling pathway
The series of molecular signals mediated by the detection of a hormone.
Identifier: GO:0009755
Synonyms: hormone mediated signalling
Parent terms: is a signal transduction; part of cellular response to hormone stimulus
Child terms with annotated genes: adiponectin-activated signaling pathway (1); juvenile hormone mediated signaling pathway (5); somatostatin signaling pathway (2); steroid hormone receptor signaling pathway (11); retinoic acid receptor signaling pathway (1)
